Organism: Homo sapiens
Source: Harmonizome dataset Reactome Pathways
Set type: pathway
Association: protein-pathway associations from curated pathways
Measurement: association by literature curation

Genes (42):
- CCNH (cyclin H)
- CCNT1 (cyclin T1)
- CCNT2 (cyclin T2)
- CDK7 (cyclin dependent kinase 7)
- CDK9 (cyclin dependent kinase 9)
- CTDP1 (CTD phosphatase 1)
- ELL (elongation factor for RNA polymerase II)
- ELOA (elongin A)
- ELOB (elongin B)
- ELOC (elongin C)
- ERCC2 (ERCC excision repair 2, TFIIH core complex helicase subunit)
- ERCC3 (ERCC excision repair 3, TFIIH core complex helicase subunit)
- GTF2F1 (general transcription factor IIF subunit 1)
- GTF2F2 (general transcription factor IIF subunit 2)
- GTF2H1 (general transcription factor IIH subunit 1)
- GTF2H2 (general transcription factor IIH subunit 2)
- GTF2H3 (general transcription factor IIH subunit 3)
- GTF2H4 (general transcription factor IIH subunit 4)
- MNAT1 (MNAT1 component of CDK activating kinase)
- NCBP1 (nuclear cap binding protein subunit 1)
- NCBP2 (nuclear cap binding protein subunit 2)
- NELFA (negative elongation factor complex member A)
- NELFB (negative elongation factor complex member B)
- NELFCD (negative elongation factor complex member C/D)
- NELFE (negative elongation factor complex member E)
- POLR2A (RNA polymerase II subunit A)
- POLR2B (RNA polymerase II subunit B)
- POLR2C (RNA polymerase II subunit C)
- POLR2D (RNA polymerase II subunit D)
- POLR2E (RNA polymerase II, I and III subunit E)
- POLR2F (RNA polymerase II, I and III subunit F)
- POLR2G (RNA polymerase II subunit G)
- POLR2H (RNA polymerase II, I and III subunit H)
- POLR2I (RNA polymerase II subunit I)
- POLR2J (RNA polymerase II subunit J)
- POLR2K (RNA polymerase II, I and III subunit K)
- POLR2L (RNA polymerase II, I and III subunit L)
- SSRP1 (structure specific recognition protein 1)
- SUPT16H (SPT16 homolog, facilitates chromatin remodeling subunit)
- SUPT4H1 (SPT4 homolog, DSIF elongation factor subunit)
- SUPT5H (SPT5 homolog, DSIF elongation factor subunit)
- TCEA1 (transcription elongation factor A1)

Gene set: Formation of HIV elongation complex in the absence of HIV Tat
Link: http://www.reactome.org/PathwayBrowser/#/R-HSA-167152
